RNA methyltransferase activity (GO:0008173)
Caenorhabditis elegans, WormEnrichr library GO Molecular Function 2018

Set type: genes annotated to a Gene Ontology molecular function

Genes (12):
fib-1, nsun-1, Y17G7B.18, F40F9.10, nsun-5, C06E1.9, F45G2.9, R74.7, H06I04.3, C53A5.17, henn-1, tgs-1
